# ovarian dysgenesis 10

Organism: Mus musculus
Source: Alliance of Genome Resources disease annotations
Evidence codes: IEA electronic annotation

A 46 XX gonadal dysgenesis characterized by primary amenorrhea and absent puberty that has material basis in homozygous mutation in the ZSWIM7 gene on chromosome 17p12.

Associated genes (1):
- Zswim7 (zinc finger SWIM-type containing 7): implicated via orthology, IEA based on ZSWIM7 (Hsa)

Identifier: DOID:0061014
Synonyms: ODG10
Parent terms: is a autosomal recessive disease; is a 46 XX gonadal dysgenesis
